deaminase binding (GO:1990827)
Mus musculus, miEAA, GO Annotations indirect mature

microRNAs (8):
- mmu-miR-1195
- mmu-miR-1199-5p
- mmu-miR-1896
- mmu-miR-298-5p
- mmu-miR-3089-5p
- mmu-miR-5135
- mmu-miR-665-3p
- mmu-miR-709
